suboptic nucleus
Mus musculus (genes given as human orthologs), Harmonizome dataset Allen Brain Atlas Adult Mouse Brain Tissue Gene Expression Profiles

Set type: tissue
Association: gene-tissue associations by differential expression of gene across tissues
Measurement: gene expression by in situ hybridization

High expression (1643):
STAG1, KCNMB1, ABCC9, DDX49, CEACAM1, SET, LIME1, RBBP9, KMT2B, CHD4, TOR2A, RARS1, PCDHB14, ZNF518A, GPRASP3, NCF4, KBTBD12, ERCC6L2, EIF3A, RBPMS, NEB, UCKL1, POLR2C, OXNAD1, MAP10,
TOR4A, GK2, PRKG2, PPCDC, THAP2, MYO1F, BAZ2A, FAM228A, SOCS2, DHX57, FAM78A, FAM47A, ISG20, CSNK1E, CASTOR1, AGPAT5, PIGB, DCAF12L2, CIAO3, TRIM39, CASP7, VAMP7, WBP4, CCDC181, LRRD1,
ZSCAN10, PM20D1, FBXO8, ZPR1, SPATA16, GTF2A1L, CBR1, FCGR2A, ADISSP, ZNF354A, XPC, TAS1R2, ARL2BP, PKHD1, MFSD6L, PLEKHA8, MORN2, F3, ARL8A, GSTP1, RALGDS, EPN2, MYCBP, SLC30A2, N4BP2L1,
ABCG2, MIER2, PDZRN4, TRAPPC2, BRD3, PHKA1, CCSER1, TMEM219, TMEM179B, CCNB1, ATG7, VMA22, KLK3, FLOT2, CDK5RAP3, CCDC182, PKP1, TRIP4, CORO1C, RGS3, ALKBH5, LSM10, LIAS, TEX46, NECTIN2,
DEFB116, UBE2I, FASTKD5, TENT5A, AXL, NOC2L, FASLG, ZDHHC20, IFITM3, PRKAG2, NUP58, DAPP1, TAF6L, ANGEL2, SORCS3, DPYD, TMA16, SLC26A6, TMEM106A, PCDHB2, PCBD2, MEF2B, DMTF1, TMTC1, P3H4,
MBNL3, CXCL13, TUBG2, RBM17, PUM3, OR56A4, LMAN2L, NLRX1, KDF1, IGF2BP1, ITGAL, FAIM2, NTSR2, MARS1, SDHAF2, ZFYVE1, RFC4, RNF138, E2F1, TMEM121, CYP11A1, DDX39B, VTI1B, APPBP2, TNRC6A,
SSPN, RNPS1, MAPKAPK5, FAM53A, ADAT2, CD3G, PHF23, SOFU1, DDX55, ISCA1, TMEM186, NOP53, SFTPC, LRRN4CL, TMEM248, PDIA2, GDPGP1, IFT27, SETD1A, GARIN1B, NELFE, HACL1, ENTPD6, CDK2, FBXL8,
GGA2, PDZK1IP1, NAA20, SLC19A2, MCM4, TSLP, PRSS33, UBL5, CIZ1, ELK4, ALG14, SLAMF9, CCDC178, XRCC4, SPATA6, TIMM10B, ARHGAP35, OPA3, ETFDH, FOXJ3, EIF3I, KCNIP1, TMEM116, RHBDD2, CD320,
TRIM28, ACTL6B, GPC6, MAGED2, JAG1, MGAT1, LAT, AP4M1, TFAP2C, TNPO3, HCK, IGF2BP3, POLA1, SNX11, SMS, PTDSS2, ZAN, NDUFV3, KAT8, LRRC8D, EDARADD, MCMDC2, UNG, IFIT1B, ERLIN2,
SLC26A8, INSL5, FANK1, MLC1, TIPE1, KLK7, SESN2, RALGPS2, CD96, UBE2Q2, ADPRH, MAGEA11, NADSYN1, EIF3M, GPR85, GMDS, NAB2, SLAMF7, MATN1, DDI2, MYCBP2, ANO1, TMEM220, SYAP1, FBXL20,
HEMGN, CLDN22, CMTM3, GPR156, CSPG4, PADI6, HAUS8, NFASC, TNK1, BPGM, PLSCR4, DRC4, RSRC1, LIN37, MRPS5, DNASE2, GNL2, CISD2, XXYLT1, ENTR1, THNSL2, AHNAK, TPPP3, TMEM59L, C10orf71,
CRP, LMCD1, ARL6, SPEF1, FARS2, PRKAR2B, MAPK6, APOOL, CELA1, DPF1, FAM219B, CAV1, ACADS, IMPG1, LRRC40, AVP, HMG20B, LCOR, ACTN2, COL9A2, RIPK3, TIMM50, PRND, IRF1, YTHDF3,
PRCC, TXNDC5, NANOG, RPS28, RPS15, CWC15, BIK, ZNF623, BET1, LOX, GPR3, B4GALT3, DCAF17, LTB4R, AEBP2, TRIM50, COMMD10, IL17B, COMMD3-BMI1, EMCN, CBX5, MATCAP2, UQCRQ, FOXC1, KCNV2,
MST1, PWP1, MAGEB16, RGP1, PHF5A, FGD6, TCERG1L, TMED4, PTPN23, SLC5A2, RIN2, ZBTB24, CMTM8, IDNK, FGG, ZC2HC1B, ANAPC5, FZR1, PECR, CDX1, HAUS4, MTMR10, VAT1, MTTP, ZC3H8,
CLRN3, NUPR1, ATP6V0A4, PSMG3, CASP8, ADGRL2, ENTPD1, STAT5B, MAPK8IP3, TICRR, CDCP1, RAB27B, DDX31, D2HGDH, ZNF672, PCCA, SLC13A1, BCAT2, CETN3, ALOX12B, VPS53, SHD, FCER2, EIF4A2, HORMAD1,
OLIG1, ARID3A, C12orf56, LYZ, TMEM161B, MPO, SLC25A21, CYP1B1, ADCYAP1R1, FBXO32, AAAS, EMC6, TM9SF1, ZNF518B, HOOK2, SLC38A11, GTPBP2, SLC38A7, IL13RA1, C8orf33, SPECC1L, VWA2, DNAI4, TMPRSS11D, GPR37L1,
GATA6, BAIAP2L2, STX11, VPS11, DERA, TOR1A, OAS1, KIF18A, PRPF3, CHPT1, RPS26, RAB33A, ARL10, EMP3, PLA2G15, HYAL1, REEP6, PABPC4, RBPMS2, TAF4, OR3A3, SLX4, CCDC22, HAT1, C2orf69,
TMEM38B, MCM5, WBP1, TNFSF14, G3BP1, RAB17, SHISA5, LSM2, AVPR1A, BTD, EAF2, HGFAC, ACSS3, RPS21, PLBD1, ANKS3, KLHL20, COL16A1, SLC16A14, ASPDH, FLYWCH1, RGS7, SEC11C, STON2, PAFAH1B2,
ZFAND2A, CARHSP1, ATP7B, RETSAT, ZNF276, RASSF1, DDRGK1, DYRK1B, PSAP, FBXW10, RSU1, SPARC, NUDCD1, SUB1, MCAT, SAXO2, MRPS11, ATP13A5, SBSN, MARCO, MTPN, ZNF426, GFI1, MINAR2, TMEM205,
HMOX2, DNAJC11, MIOX, FCRL5, BPIFA1, TAPBP, STIM1, GALM, KIAA0930, TDRD3, ALDH1L1, TTC14, HSPA12B, PARVG, RITA1, PNMT, CSPG5, MELTF, SIX1, PNPLA2, STRIP1, CBX4, SPMIP5, CPA1, URB1,
GPR62, ARFIP2, ARG1, DRAM2, ANKDD1B, DCAF7, TMEM39A, LMAN1L, MANSC1, NXF1, KDM8, PRR5, GRAP2, IL17RD, SRD5A1, C16orf46, DEPP1, ALDH1L2, MRPL24, VTN, SSR3, CRABP2, RAX, TAF9, SARNP,
RCC1, BMP15, PSMD4, CLPB, PAPSS1, NIPSNAP3A, LZTS3, ADHFE1, SLC35A3, IL18BP, CARNS1, FGF1, CMSS1, NEK5, CPN1, WNT1, DDHD1, SNTG2, ZNF627, VPS37C, CAV2, ELF3, RPS7, TRAPPC6B, CDK15,
LGALS2, DCPH1, CCDC93, ARHGAP21, ZFYVE19, SLC16A13, NUBP2, CELA2A, BAZ1B, MEGF8, LTN1, KIF12, SKP1, JAM2, FCHO2, SMO, ARHGDIG, TRMT2A, WNT6, RFC3, ADI1, OTOR, STMN4, SCP2D1, RTN4RL1,
HTR3B, CLSPN, RIOX2, TXNDC11, GLYR1, PPEF1, PARM1, SCYL1, RIOK2, TMEM45A, ZNF263, GCC1, FRG1, OR4B1, SYCP2, CATSPER3, B9D1, RNF180, PLA2G4B, GAST, TMEM144, TLR6, HSF2, GPR84, TRIM27,
GBA1, MDFI, MKNK1, TPP1, NME8, TNFRSF17, ZBTB11, ECSIT, OTP, FAM32A, METTL18, PAH, METTL21A, PLSCR1, TRPT1, RESP18, CTDSPL2, TAPBPL, HACL2, LGALS9B, EGFL7, GALNT1, SLC28A2, CINP, ERP29,
TET2, HMGCL, FZD6, TNFAIP8, DEPDC7, LARP7, ANGPT1, BRD1, SLC4A1, CIAO1, RSPH4A, TMEM125, NEO1, PRMT6, HOXC11, DDIT4L, FERMT1, DHRS7C, HEATR1, UGT1A3, NR1D1, NFIL3, CDC20, GGT1, PLCD1,
MED7, EGFL6, CDC73, SERPIND1, TBX19, NFATC1, LRIT1, SLC47A1, TIMP1, FXYD5, TRIM38, S100A14, COL5A2, CREB3L1, HIRIP3, SLC16A4, NPC1, LCK, SNU13, B3GALNT1, MYL12B, H1-3, ZC3H12D, ARHGAP22, TRIM6-TRIM34,
APOC4, MKLN1, QPCT, TMEM179, BMX, GP6, TMCO6, BTN1A1, GULP1, TRMT11, RTKN2, DCTPP1, ITGB1, LY9, CLDN6, PLEKHA3, ADCYAP1, TMEM218, DUSP19, URGCP, FN1, EIF4A3, MRC1, ZG16, POU2AF1,
GTF2H1, MRPS18B, VSIG8, FBXL4, SPZ1, PLP2, ACTL7B, ATP1B1, PLXNB2, TUB, TRAFD1, PPP1R26, MANBA, BMP4, PIGF, SSC5D, EIF3B, PICALM, TMEM60, ACOXL, TCTA, ITFG1, MCPH1, SERP1, OSTC,
STAMBPL1, ZSWIM9, NRSN2, STK11IP, FIBP, CHIA, GPN2, TEX28, GDF15, USP15, CLEC5A, UBE2T, ACVR1C, ZDHHC4, SMIM8, BCAN, ENAH, NLE1, BAMBI, ZNF169, CCR10, HLF, CRTAP, CKMT2, MAPT,
ARHGDIA, APLF, ME2, TRIM68, SLITRK5, NATD1, TMEM208, KCNMB3, ARID4A, FUBP3, PDIK1L, TMC6, ALOX12, PGLYRP2, ALG3, CHD2, CAPN9, VWA1, PCF11, AARSD1, PGM2, IL2RG, LAIR1, CUL4A, ZDHHC13,
AKAP3, PAN3, ERN1, ERP44, PSMB8, TBC1D21, XPNPEP1, HSD3B1, STAT1, RIN3, GALR1, AOX1, SLC34A2, KLHL5, SECISBP2, CRIPTO, DNAI1, PLA2G3, CLDN10, C16orf96, EDN3, FBXO21, SBNO2, TGFB1, NFATC2IP,
DPEP1, JPH2, ENOX1, HNRNPD, ACTG2, CYP1A2, MRPS35, NDUFB4, DLX1, HSD3B7, RBM4, SFXN2, WDR72, DUOXA1, VILL, PEX3, TBX22, ZNF446, OMA1, ENKD1, TNFRSF21, ESRP1, ARPC1A, CNOT6L, ALKBH3,
OXT, DOK3, CD226, PEX12, FMO1, BCL2L10, SLC25A12, SFT2D2, P2RY6, PRELID3B, TASP1, APOC2, LRRC25, MT-ND3, ZBTB48, GNAT2, GPR152, GABPB1, IFRD2, FOLR2, LIG1, NCK2, CYP8B1, SASH3, SLC25A35,
LRRC14B, SLC25A30, JADE1, NFX1, SLC25A32, TFB1M, RSAD2, RHPN1, TTK, BAX, RPP21, ACP2, MNS1, USB1, SSBP4, ICA1, CYP2C9, SLC15A1, CPT1B, NXNL1, DVL1, PJA1, ANAPC4, CFAP410, FAM162A,
SNX3, STON1, HIP1, MPG, CDH5, UNC119, CFAP276, RABEP2, ADGRG2, FMNL3, DNAAF11, PACRGL, MOB1B, CLMB, CAPZA3, ORMDL1, PNN, RHBDL1, GTF2A2, WDR31, RIOK1, FAHD1, DCBLD1, SLC17A2, XPO6,
PSMD8, ACCS, ADAMTS18, CENPQ, LMNA, EYA4, ZDHHC19, SRBD1, PM20D2, BPIFB6, CCS, PDE4B, TMEM176A, RNF170, GYS2, ZNG1A, RAC3, KANSL1, OMG, ODAD3, VAT1L, PFN4, DENND10, PCBD1, QRFP,
LONRF3, ZKSCAN5, ERICH6, CEP41, CCL2, LSM4, CCDC125, CTSB, RAD51AP1, TUT7, MAPK12, TOP3B, THAP7, TMED3, POLR3E, NXPH3, TAF1A, CD79A, NKPD1, AFF4, RNASE4, CCNB2, LETMD1, SERPINA1, CNPY4,
ZDHHC12, NDN, GLMP, EIF4EBP2, GTSF1, CLDN7, PLEKHF1, FAM178B, ZNF275, FLT1, CAPZB, ZNF8, GCNT1, HABP4, BPIFA2, RNF130, TMEM176B, NUCB2, RFX1, BUB1, SLC67A2, PGR, RRP36, MTM1, HTRA3,
IDO2, UCHL5, SPAM1, CLN3, BCS1L, MRPL57, P3H3, KIN, BATF3, ZFP36, EPCIP, HIP1R, STX2, NFYC, RCN3, RP1, ZNF24, ARHGEF6, CD84, RPL18A, SEMA5A, OR4K1, ZFAND6, SLC11A2, GET3,
IRF4, CRYZL1, ICAM4, CCT8L2, AREG, NDUFS3, SLC33A2, RUSC1, XDH, PARD6G, CUEDC2, FAM89B, IRAK4, PDIA5, BCHE, SLC30A5, PHC3, LAP3, NCSTN, CDK20, LMBRD1, ADAMTS9, CLEC4G, NOS2, ERCC4,
IL1B, TGS1, SLC61A1, MLANA, ZBTB49, HNRNPM, C19orf81, SMPD2, CMC2, POLR3C, ACSM3, ZNF334, RNASEH2A, DDOST, TEPSIN, POLR3H, SLC6A11, NARF, GPR75, SHROOM1, SSH3, C1orf35, KRAS, ARHGAP9, INVS,
ACSL1, PLA2G2C, TOR1AIP2, TBX2, TRPM1, SERPING1, ZMYM6, NANS, MAGT1, SLMAP, MAPKAP1, NUP42, LMBR1L, ESCO2, NTF3, LLGL2, EBP, SLC2A9, SSH1, B4GALT6, SCN11A, CYP26A1, ARID1B, ARMC8, E2F7,
RIIAD1, RPE65, BEGAIN, ZSWIM5, GLIS1, MRPL12, RPTN, ATP13A4, CLTA, PLCB2, CD247, TRIML1, TSLIG3C, AP1S1, DNAJC10, GRAMD1A, LRRC8E, RXRB, C5orf46, STMND1, NDUFA12, CIMIP6, PITHD1, MARVELD2, NANP,
LRRC58, CLDN8, WDSUB1, P2RY12, CFAP298, PDE6A, ZBTB25, ATG10, UCK2, LYPD3, CIMAP1C, MLF1, PELI2, EIF4E2, CIDEB, CNGA2, LRRC45, HLA-DQA1, AGER, AMACR, TREM1, FBXO2, FBXO4, SLC7A1, ZNHIT2,
CYP7B1, CMTR1, MAN1B1, DND1, SRMS, USP1, KIAA0040, DNM2, TBCE, C11orf24, SYT15, ALDH9A1, UGT3A1, NAT1, GABRB1, BOP1, YIPF4, POLR1G, FLNA, ILKAP, PAPOLA, UGT2B28, GTF2E1, RABGEF1, SIGLEC10,
PRMT2IP, RASIP1, APC, UBE2V1, ZFP42, DNAJC16, CXCL17, SHTN1, KASH5, MRI1, SHH, MOSPD1, MCM3, MMP1, OLFML1, BIRC5, MAJIN, C2orf76, DAP3, FGF8, RUNDC1, SEC16A, KANK2, HOXC6, DNAJB12,
DRC10, HEATR6, RBBP8, CES5A, EP300, PLEKHA4, EXOSC5, MC4R, SPAG1, PLCZ1, PTPN22, PELI1, ARHGAP17, GPS1, DNTTIP2, CD209, ASB5, TNFSF13, SH3TC1, MED21, CYP3A5, AKR1B10, GCLC, EARS2, CHRAC1,
GNPAT, SLC36A4, DHFR, TGM6, MAIP1, NSUN4, ADPRM, HORMAD2, TSC22D4, ARR3, PRKAB1, SCARA5, SCP2, EXOSC3, FAIM, EPYC, SPIDR, TNFRSF14, RPS13, EXOSC7, MED27, MGST2, CHAD, CAV3, SLC27A4,
LANCL1, UPF3B, SLC4A11, CD63, OR6F1, TMEM216, CASKIN2, CERS5, ALG2, CPLX4, DDX27, RBM47, RPS24, RASSF6, CYB5D1, FAM217B, TMEM231, RASGRF1, ITGB5, GRHL1, APOA1, UCMA, FXYD6, ANKRD33, RNF213,
ADRB2, ADRA2A, ANKRD27, COPB2, TRAF4, EEFSEC, PCSK1N, SECTM1, MAEL, AAR2, SULT1B1, GLOD5, FGL2, CFAP36, C19orf47, TEX35, SPRY1, C2, NIT2, CTSS, PELI3, THBS1, LAMB2, SUSD1, PLPP2,
MIB2, NAPRT, ATPAF2, DFFA, ZCCHC9, RNASE10, MOB1A, BPIFB4, KLC1, OR8H1, MAK16, SLC9A8, GALNT11, KRT25, SOX18, SLC44A3, ECE1, CCDC154, NUDT1, CRTC3, RBM48, PLA1A, FADS1, THOP1, POLR2B,
SLC29A3, HINFP, DUSP26, UBE2A, STYXL1, IL15RA, NR3C1, MYL6B, CIMIP2B, IL10RA, C1orf198, DHRS11, TDP1, ATXN10, AHR, MYBPC2, PLLP, ANKRD49, FANCE, MOV10L1, RHOJ, JUNB, TOX3, LOC101929327, CXCR2,
PROKR2, RALBP1, PINX1, ACTBL2, FEZF1, PCSK1, ATP9B, CORO1A, FNDC3A, OBSCN, SLC1A4, GJB6, TMEM71, USP16, RWDD2B, CRIP1, COX7A2, SLC35E4, KCNC4, GPR142, SARDH, CYB561D2, TTC13, OSGEP, CD8B,
ACE2, PLA2G2D, RFC5, SHQ1, PCTP, MTIF2, MGAM, RBL1, ADCY7, NOX3, PAQR3, HOXC8, PGPEP1L, TRMT6, EZH1, HDGF, SEBOX, PANX3, RFX2, INTS9, IL36R, SPRYD3, RPAP2, TNFRSF12A, PEG10,
LOXL2, HSPA14, PDC, TMEM79, DCXR, SFPQ, CCL19, IL10, GTF2E2, G6PD, SHARPIN, EFCAB7, TRERF1, CHMP4C, SYCN, TXNDC17, FST, GINS3, NDUFAF4, MEOX2, G3BP2, WDR46, GLE1, BANF1, KAT5,
NAA80, ST18, SYTL1, TP53RK, MAP3K1, PAFAH2, MARCHF8, TNFSF4, GOT1L1, MORN1, RNF144B, CASQ1, CYP2E1, CDHR2, APOA2, CARF, GLP1R, S100A13, NOP56, GGH, PSTK, PHTF2, PTS, PPIH, NOTCH3,
PBRM1, SPINT2, ATF6, ABCB7, TMEM150B, SERPINB13, DRC3, CCDC28B, TK1, PSEN2, UPK1B, HOATZ, LIPG, GCAT, GNB4, PSMG2, OR10P1, MRPL36, ZNF286A, PRAM1, SDR42E1, CLCA1, C22orf23, RSPH14, SNAI3,
C9orf78, CYB5R2, LRRC42, AUP1, NT5DC2, BMPR1A, SLC33A1, BEX3, PLA2G4A, TES, RPUSD1, NHLH1, FNBP4, FKBP3, VWA5A, KCNE4, IL17RB, APOBEC4, GTF3A, NTMT1, HARS2, CAVIN2, PRSS23, KMT5C, HOOK3,
LEFTY1, FAM199X, LAMTOR1, CCN5, CTNS, ISG15, SLC2A4, VIL1, CBX2, CSRP3, OR4K5, TGFBR3, METTL14, SPACA4, GAS1, MTHFD2, AURKC, LENEP, CD300LF, MYL6, KIF4A, NOL11, ARHGEF26, ENTPD2, TMEM120B,
ASCC2, DET1, METAP1D, BCCIP, TSPAN17, MMP3, DRAM1, SPON2, PNCK, PATE2, RPS6KL1, DAAM1, COQ8B, CAAP1, SFRP1, EBNA1BP2, PRKCSH, ACHE, ERLIN1, QKI, TRIM24, FOXL1, ANKRD11, NUF2, UBXN2A,
UBL4B, CCDC158, OR10V1, USE1, RAB32, RAB23, ISY1-RAB43, FZD1, COLEC11, ABHD4, LDLR, RBMX2, NMUR1, PUS7L, SNRPA1, ISL1, CREB3L3, MSANTD3, MTHFD1L, RANBP10, MORC2, TMEM209, GALNT4, CASP2, PLA2G4F,
H1-2, POLE2, PCYOX1, PTCRA, BSND, RFK, KIFC1, NCCRP1, PAPOLB, CFAP418, NFU1, BOK, DNAAF5, SAMD8, BTC, CLDN4, RIMBP2, VEZF1, SSR4, ARHGAP36, SLC5A11, ZNF618, AQP9, EVL, MGARP,
SLPI, LYRM2, MEPCE, LAT2, PPP6R2, UBQLN3, TOM1, MAP3K20, TCEAL6, FANCD2OS, RPN1, IL21R, EDDM3B, ATP6V1G3, IL18R1, PEBP4, CALML4, METTL2A, LGALS12, SUGP2, WDPCP, CLCC1, MORN5, CCNE2, RASSF2,
NPFFR2, EPPIN-WFDC6, SH3YL1, SIGLECL1, NPHS1, TEX11, EHD2, MRPL51, RSPO2, KEL, NR5A1, PARP14, ADCY6, BTNL9, BSPRY, PNMA3, MOS, TRIM47, PHF2, ABHD5, NOL8, GINS4, CD4, PHOSPHO2, HSPG2,
ALX1, CELSR3, EDNRB, C1orf146, RABL2A, THAP1, TXNRD2, ARPC1B, VPS4A, TEX9, KRT34, ASCL1, SYTL3, SSR2, TRIB3, CD5, CCDC106, KRT36
